Phenotype: Rigidity
Organism: Homo sapiens
Source: Human Phenotype Ontology gene annotations
Continuous involuntary sustained muscle contraction. When an affected muscle is passively stretched, the degree of resistance remains constant regardless of the rate at which the muscle is stretched. This feature helps to distinguish rigidity from muscle spasticity.
Identifier: HP:0002063
Synonyms: Muscle rigidity
Parent terms: is a Hypertonia
Child terms with annotated genes: Cogwheel rigidity (35); Extrapyramidal muscular rigidity (16); Decorticate rigidity (2); Decerebrate rigidity (5)

Genes with this phenotype in their diseases (211):
- AARS1 (alanyl-tRNA synthetase 1): Non-specific early-onset epileptic encephalopathy (ORPHA:442835, occasional); leukoencephalopathy, hereditary diffuse, with spheroids 2 (OMIM:619661, 2/2)
- ABCA12: autosomal recessive congenital ichthyosis 4B (OMIM:242500)
- ACTA1: congenital myopathy 2a, typical, autosomal dominant (OMIM:161800, occasional)
- ACTL6B: Non-specific early-onset epileptic encephalopathy (ORPHA:442835, occasional)
- ADAR: Aicardi-Goutieres syndrome 6 (OMIM:615010); Familial infantile bilateral striatal necrosis (ORPHA:225154, occasional)
- ADH1C: late-onset Parkinson disease (OMIM:168600)
- AFG3L2 (AFG3 like matrix AAA peptidase subunit 2): Spinocerebellar ataxia type 28 (ORPHA:101109, very rare)
- AP3B2 (adaptor related protein complex 3 subunit beta 2): Non-specific early-onset epileptic encephalopathy (ORPHA:442835, occasional)
- AQP4: megalencephalic leukoencephalopathy with subcortical cysts 4, remitting (OMIM:620448, 1/2)
- ARX (aristaless related homeobox): X-linked spasticity-intellectual disability-epilepsy syndrome (ORPHA:3175, very frequent)
- ATAD1: Hereditary hyperekplexia (ORPHA:3197, very frequent)
- ATL1: Autosomal dominant spastic paraplegia type 3 (ORPHA:100984, very rare)
- ATP13A2: CLN12 disease (ORPHA:314632, very frequent); Kufor-Rakeb syndrome (OMIM:606693, 4/4); Kufor-Rakeb syndrome (ORPHA:306674, very frequent)
- ATP1A2: Non-specific early-onset epileptic encephalopathy (ORPHA:442835, occasional); Alternating hemiplegia of childhood (ORPHA:2131, occasional)
- ATP1A3: Non-specific early-onset epileptic encephalopathy (ORPHA:442835, occasional); Alternating hemiplegia of childhood (ORPHA:2131, occasional)
- ATP6AP2: intellectual developmental disorder, X-linked, syndromic, Hedera type (OMIM:300423, 1/2)
- ATP6V1A: Non-specific early-onset epileptic encephalopathy (ORPHA:442835, occasional)
- ATP7B: Wilson disease (OMIM:277900, 1/1)
- ATXN2: spinocerebellar ataxia type 2 (OMIM:183090); late-onset Parkinson disease (OMIM:168600)
- ATXN3 (ataxin 3): Machado-Joseph disease (OMIM:109150); late-onset Parkinson disease (OMIM:168600)
- ATXN8: Spinocerebellar ataxia type 8 (ORPHA:98760, frequent)
- ATXN8OS: Spinocerebellar ataxia type 8 (ORPHA:98760, frequent); late-onset Parkinson disease (OMIM:168600)
- BRAT1: neonatal-onset encephalopathy with rigidity and seizures (OMIM:614498, 3/3)
- CACNA1A (calcium voltage-gated channel subunit alpha1 A): Non-specific early-onset epileptic encephalopathy (ORPHA:442835, occasional); Alternating hemiplegia of childhood (ORPHA:2131, occasional)
- CACNA1B: Non-specific early-onset epileptic encephalopathy (ORPHA:442835, occasional)
- CACNA2D1: Non-specific early-onset epileptic encephalopathy (ORPHA:442835, occasional)
- CASK: X-linked intellectual disability, Najm type (ORPHA:163937, occasional)
- CDK19: Non-specific early-onset epileptic encephalopathy (ORPHA:442835, occasional)
- CELF2: Non-specific early-onset epileptic encephalopathy (ORPHA:442835, occasional)
- CHCHD2: Parkinson disease 22, autosomal dominant (OMIM:616710, 10/12)
- CHKA: neurodevelopmental disorder with microcephaly, movement abnormalities, and seizures (OMIM:620023, 1/6)
- CHMP2B: frontotemporal dementia and/or amyotrophic lateral sclerosis 7 (OMIM:600795)
- CLTC: Non-specific early-onset epileptic encephalopathy (ORPHA:442835, occasional)
- CMPK2: Bilateral striopallidodentate calcinosis (ORPHA:1980, frequent)
- CNKSR2: Non-specific early-onset epileptic encephalopathy (ORPHA:442835, occasional)
- COASY: neurodegeneration with brain iron accumulation 6 (OMIM:615643, 1/2)
- COQ2: multiple system atrophy (OMIM:146500); Multiple system atrophy, parkinsonian type (ORPHA:98933, frequent); Multiple system atrophy, cerebellar type (ORPHA:227510, occasional)
- COX11 (cytochrome c oxidase copper chaperone COX11): mitochondrial complex IV deficiency, nuclear type 23 (OMIM:620275, 1/2)
- CP (ceruloplasmin): Aceruloplasminemia (ORPHA:48818, occasional)
- CRYAB: fatal infantile hypertonic myofibrillar myopathy (OMIM:613869)
- CSF1R: brain abnormalities, neurodegeneration, and dysosteosclerosis (OMIM:618476, 1/4); leukoencephalopathy, diffuse hereditary, with spheroids 1 (OMIM:221820)
- CTSD: neuronal ceroid lipofuscinosis 10 (OMIM:610127)
- CYFIP2: Non-specific early-onset epileptic encephalopathy (ORPHA:442835, occasional)
- DALRD3: Non-specific early-onset epileptic encephalopathy (ORPHA:442835, occasional)
- DCTN1: Perry syndrome (OMIM:168605, 6/6)
- DDHD1: Autosomal recessive spastic paraplegia type 28 (ORPHA:101008, frequent)
- DDHD2: hereditary spastic paraplegia 54 (OMIM:615033, 2/12)
- DEPDC5: Non-specific early-onset epileptic encephalopathy (ORPHA:442835, occasional)
- DHCR24: Desmosterolosis (ORPHA:35107, very frequent)
- DHDDS: developmental delay and seizures with or without movement abnormalities (OMIM:617836); Non-specific early-onset epileptic encephalopathy (ORPHA:442835, occasional)
- DNAJC13: Hereditary late-onset Parkinson disease (ORPHA:411602, occasional)
- DNAJC6: juvenile onset Parkinson disease 19A (OMIM:615528, 1/2); Young-onset Parkinson disease (ORPHA:2828, very frequent); Atypical juvenile parkinsonism (ORPHA:391411, very frequent)
- DNM1: Non-specific early-onset epileptic encephalopathy (ORPHA:442835, occasional)
- EEF1A2: Non-specific early-onset epileptic encephalopathy (ORPHA:442835, occasional)
- EIF2AK2: leukoencephalopathy, developmental delay, and episodic neurologic regression syndrome (OMIM:618877, 1/9)
- EIF4G1: Hereditary late-onset Parkinson disease (ORPHA:411602, occasional); Parkinson disease 18, autosomal dominant, susceptibility to (OMIM:614251)
- EPG5: neurodevelopmental disorder with parkinsonism or other movement abnormalities (OMIM:621506, 7/7)
- EXTL3: immunoskeletal dysplasia with neurodevelopmental abnormalities (OMIM:617425, 1/1)
- FASTKD5: (OMIM:621431, 1/1)
- FBXO28: Non-specific early-onset epileptic encephalopathy (ORPHA:442835, occasional)
- FBXO7: Parkinsonian-pyramidal syndrome (ORPHA:171695, frequent); parkinsonian-pyramidal syndrome (OMIM:260300, 5/12)
- FGF12: Non-specific early-onset epileptic encephalopathy (ORPHA:442835, occasional)
- FGFR1: Encephalocraniocutaneous lipomatosis (ORPHA:2396, frequent)
- FMR1: Fragile X-associated tremor/ataxia syndrome (ORPHA:93256, frequent)
- FOXG1: Non-specific early-onset epileptic encephalopathy (ORPHA:442835, occasional)
- FOXRED1: mitochondrial complex I deficiency, nuclear type 19 (OMIM:618241)
- FRRS1L: developmental and epileptic encephalopathy, 37 (OMIM:616981, 5/8)
- FTL (ferritin light chain): neuroferritinopathy (OMIM:606159)
- FZR1: Non-specific early-onset epileptic encephalopathy (ORPHA:442835, occasional)
- GABBR2: Non-specific early-onset epileptic encephalopathy (ORPHA:442835, occasional)
- GABRA1: Dravet syndrome (ORPHA:33069, frequent)
- GABRA2: Non-specific early-onset epileptic encephalopathy (ORPHA:442835, occasional)
- GABRA5: Non-specific early-onset epileptic encephalopathy (ORPHA:442835, occasional)
- GABRB2 (gamma-aminobutyric acid type A receptor subunit beta2): Non-specific early-onset epileptic encephalopathy (ORPHA:442835, occasional)
- GABRG2: Non-specific early-onset epileptic encephalopathy (ORPHA:442835, occasional); Dravet syndrome (ORPHA:33069, frequent)
- GAMT: guanidinoacetate methyltransferase deficiency (OMIM:612736, 2/5)
- GBA1: Hereditary late-onset Parkinson disease (ORPHA:411602, occasional); Gaucher disease type II (OMIM:230900); late-onset Parkinson disease (OMIM:168600)
- GCDH: Glutaryl-CoA dehydrogenase deficiency (ORPHA:25, occasional); glutaryl-CoA dehydrogenase deficiency (OMIM:231670)
- GCH1: Autosomal dominant dopa-responsive dystonia (ORPHA:98808, frequent); GTP cyclohydrolase I deficiency with hyperphenylalaninemia (OMIM:233910)
- GFAP: Alexander disease type II (ORPHA:363722, occasional)
- GIGYF2: Parkinson disease 11, autosomal dominant, susceptibility to (OMIM:607688); Hereditary late-onset Parkinson disease (ORPHA:411602, occasional)
- GJC2: leukodystrophy, hypomyelinating, 2 (OMIM:608804)
- GLRA1: Hereditary hyperekplexia (ORPHA:3197, very frequent)
- GLRB: Hereditary hyperekplexia (ORPHA:3197, very frequent)
- GPHN: Hereditary hyperekplexia (ORPHA:3197, very frequent)
- GPRC5B: megalencephalic leukoencephalopathy with subcortical cysts 3 (OMIM:620447, 1/2)
- GRIN2D: Non-specific early-onset epileptic encephalopathy (ORPHA:442835, occasional)
- GTF3C3 (general transcription factor IIIC subunit 3): neurodevelopmental disorder with dysmorphic facies, brain anomalies, and seizures (OMIM:621201, 1/1)
- GTPBP2: Jaberi-Elahi syndrome (OMIM:617988, 1/1)
- HCN1: Non-specific early-onset epileptic encephalopathy (ORPHA:442835, occasional)
- HTRA1: Cerebral autosomal recessive arteriopathy-subcortical infarcts-leukoencephalopathy (ORPHA:199354, occasional); cerebral arteriopathy, autosomal recessive, with subcortical infarcts and leukoencephalopathy 2 (OMIM:600142)
- HTRA2: Young-onset Parkinson disease (ORPHA:2828, very frequent); Parkinson's Disease 13 (OMIM:610297)
- HTT: Huntington disease (ORPHA:399, occasional); Huntington disease (OMIM:143100, occasional); Juvenile Huntington disease (ORPHA:248111, frequent)
- IMPDH2: Autosomal dominant dopa-responsive dystonia (ORPHA:98808, frequent)
- ITM2B (integral membrane protein 2B): ABri amyloidosis (OMIM:176500)
- JAM2: Bilateral striopallidodentate calcinosis (ORPHA:1980, frequent); basal ganglia calcification, idiopathic, 1 (OMIM:213600); basal ganglia calcification, idiopathic, 8, autosomal recessive (OMIM:618824, 3/7)
- JPH3: Huntington disease-like 2 (OMIM:606438)
- KCNA2: Non-specific early-onset epileptic encephalopathy (ORPHA:442835, occasional)
- KCNB1: Non-specific early-onset epileptic encephalopathy (ORPHA:442835, occasional)
- KCNC2: Non-specific early-onset epileptic encephalopathy (ORPHA:442835, occasional)
- KCNH5: Non-specific early-onset epileptic encephalopathy (ORPHA:442835, occasional)
- KIF11: Microcephaly-chorioretinopathy-lymphedema syndrome (ORPHA:2526, occasional)
- KRAS (KRas proto-oncogene, GTPase): Encephalocraniocutaneous lipomatosis (ORPHA:2396, frequent)
- LDHA: glycogen storage disease due to lactate dehydrogenase M-subunit deficiency (OMIM:612933)
- LNPK: neurodevelopmental disorder with epilepsy and hypoplasia of the corpus callosum (OMIM:618090, 2/2)
- LOXL1: exfoliation syndrome (OMIM:177650)
- LRRK2: Hereditary late-onset Parkinson disease (ORPHA:411602, occasional); Young-onset Parkinson disease (ORPHA:2828, very frequent); autosomal dominant Parkinson disease 8 (OMIM:607060)
- MAPT: supranuclear palsy, progressive, 1 (OMIM:601104, 1/1); Progressive supranuclear palsy-pure akinesia with gait freezing syndrome (ORPHA:240094); Progressive supranuclear palsy-predominant parkinsonism syndrome (ORPHA:240085, frequent); 3 more
- MDGA2: Non-specific early-onset epileptic encephalopathy (ORPHA:442835, occasional); developmental and epileptic encephalopathy 122 (OMIM:621608, 1/1)
- MECP2: severe neonatal-onset encephalopathy with microcephaly (OMIM:300673); intellectual developmental disorder, X-linked, syndromic, Lubs type (OMIM:300260)
- MECR: dystonia, childhood-onset, with optic atrophy and basal ganglia abnormalities (OMIM:617282, 1/7)
- MME: spinocerebellar ataxia 43 (OMIM:617018, 1/7)
- MT-ATP6 (mitochondrially encoded ATP synthase 6): Familial infantile bilateral striatal necrosis (ORPHA:225154, occasional)
- MT-TL2: Alternating hemiplegia of childhood (ORPHA:2131, occasional)
- MT-TT: late-onset Parkinson disease (OMIM:168600)
- MYO5A: Neuroectodermal melanolysosomal disease (ORPHA:33445, occasional)
- MYORG: Bilateral striopallidodentate calcinosis (ORPHA:1980, frequent); basal ganglia calcification, idiopathic, 1 (OMIM:213600)
- NAA60: Bilateral striopallidodentate calcinosis (ORPHA:1980, frequent); basal ganglia calcification, idiopathic, 1 (OMIM:213600)
- NAXE: encephalopathy, progressive, early-onset, with brain edema and/or leukoencephalopathy, 1 (OMIM:617186, 1/6)
- NDUFAF6: mitochondrial complex I deficiency, nuclear type 17 (OMIM:618239, 2/2)
- NECAP1: Non-specific early-onset epileptic encephalopathy (ORPHA:442835, occasional)
- NOTCH2NLC: neuronal intranuclear inclusion disease (OMIM:603472, 10/56)
- NR4A2: Autosomal dominant dopa-responsive dystonia (ORPHA:98808, frequent); intellectual developmental disorder with language impairment and early-onset DOPA-responsive dystonia-parkinsonism (OMIM:619911, 2/2); late-onset Parkinson disease (OMIM:168600)
- NTRK2 (neurotrophic receptor tyrosine kinase 2): Non-specific early-onset epileptic encephalopathy (ORPHA:442835, occasional)
- NUP54: Familial infantile bilateral striatal necrosis (ORPHA:225154, occasional)
- NUP62: Familial infantile bilateral striatal necrosis (ORPHA:225154, occasional)
- NUS1: Non-specific early-onset epileptic encephalopathy (ORPHA:442835, occasional)
- OGDH: oxoglutaricaciduria (OMIM:203740, 1/2)
- PACS2: Non-specific early-onset epileptic encephalopathy (ORPHA:442835, occasional)
- PANK2: pantothenate kinase-associated neurodegeneration (OMIM:234200, 60/67); Atypical pantothenate kinase-associated neurodegeneration (ORPHA:216873, frequent)
- PARK7: autosomal recessive early-onset Parkinson disease 7 (OMIM:606324, 4/4); Young-onset Parkinson disease (ORPHA:2828, very frequent)
- PARS2: Non-specific early-onset epileptic encephalopathy (ORPHA:442835, occasional)
- PCDH19: Dravet syndrome (ORPHA:33069, frequent)
- PDE8B: autosomal dominant striatal neurodegeneration type 1 (OMIM:609161, 7/7); Autosomal dominant striatal neurodegeneration (ORPHA:228169, very frequent)
- PDGFB: Bilateral striopallidodentate calcinosis (ORPHA:1980, frequent); basal ganglia calcification, idiopathic, 1 (OMIM:213600)
- PDGFRB: Bilateral striopallidodentate calcinosis (ORPHA:1980, frequent); basal ganglia calcification, idiopathic, 1 (OMIM:213600)
- PEX16: peroxisome biogenesis disorder 8B (OMIM:614877, 1/4)
- PIGA: multiple congenital anomalies-hypotonia-seizures syndrome 2 (OMIM:300868, 1/1)
- PINK1: Young-onset Parkinson disease (ORPHA:2828, very frequent); autosomal recessive early-onset Parkinson disease 6 (OMIM:605909)
- PLA2G6 (phospholipase A2 group VI): autosomal recessive Parkinson disease 14 (OMIM:612953, 1/2); PLA2G6-related neurodegeneration, adult-onset (ORPHA:199351, frequent)
- PLAA: PLAA-associated neurodevelopmental disorder (ORPHA:521426, frequent); neurodevelopmental disorder with progressive microcephaly, spasticity, and brain anomalies (OMIM:617527)
- PNKD: Paroxysmal non-kinesigenic dyskinesia (ORPHA:98810, occasional)
- PODXL: Young-onset Parkinson disease (ORPHA:2828, very frequent); Atypical juvenile parkinsonism (ORPHA:391411, very frequent)
- POLG: Autosomal dominant progressive external ophthalmoplegia (ORPHA:254892, occasional); progressive external ophthalmoplegia with mitochondrial DNA deletions, autosomal recessive 1 (OMIM:258450); progressive external ophthalmoplegia with mitochondrial DNA deletions, autosomal dominant 1 (OMIM:157640)
- POLG2: Autosomal dominant progressive external ophthalmoplegia (ORPHA:254892, occasional)
- PPP3CA: Non-specific early-onset epileptic encephalopathy (ORPHA:442835, occasional)
- PRKCG: Spinocerebellar ataxia type 14 (ORPHA:98763, occasional)
- PRKN: autosomal recessive juvenile Parkinson disease 2 (OMIM:600116, 11/13); Young-onset Parkinson disease (ORPHA:2828, very frequent)
- PRNP: Huntington disease-like 1 (OMIM:603218); Gerstmann-Straussler-Scheinker syndrome (OMIM:137440)
- PRRT2: Paroxysmal non-kinesigenic dyskinesia (ORPHA:98810, occasional)
- PSAP: Parkinson disease 24, autosomal dominant, susceptibility to (OMIM:619491, 1/6)
- PTCD3: combined oxidative phosphorylation deficiency 51 (OMIM:619057, 1/1)
- PTPA: Parkinson's disease 25 (OMIM:620482, 1/4)
- PTS: 6-pyruvoyl-tetrahydropterin synthase deficiency (ORPHA:13, occasional); BH4-deficient hyperphenylalaninemia A (OMIM:261640)
- RAB32: Parkinson disease 26, autosomal dominant, susceptibility to (OMIM:620923, 14/14)
- RAB39B: early-onset parkinsonism-intellectual disability syndrome (OMIM:311510, 7/7); Early-onset parkinsonism-intellectual disability syndrome (ORPHA:2379, very frequent)
- RAB3A: Spinocerebellar ataxia 52 (OMIM:621535, 4/6)
- RANBP2: Familial acute necrotizing encephalopathy (ORPHA:88619, frequent)
- REEP2: Autosomal spastic paraplegia type 72 (ORPHA:401849, very frequent)
- RHOBTB2: Alternating hemiplegia of childhood (ORPHA:2131, occasional)
- RNU4ATAC: Microcephalic osteodysplastic primordial dwarfism types I and III (ORPHA:2636, very frequent)
- RRM2B: Autosomal dominant progressive external ophthalmoplegia (ORPHA:254892, occasional)
- RRP12 (ribosomal RNA processing 12 homolog): Bilateral striopallidodentate calcinosis (ORPHA:1980, frequent); Idiopathic Basal Ganglia Calcification 11 (OMIM:621452, 1/2)
- RYR1: malignant hyperthermia, susceptibility to, 1 (OMIM:145600)
- SCN1A: Non-specific early-onset epileptic encephalopathy (ORPHA:442835, occasional); Dravet syndrome (ORPHA:33069, frequent)
- SCN1B: Dravet syndrome (ORPHA:33069, frequent)
- SCN2A: Alternating hemiplegia of childhood (ORPHA:2131, occasional); Dravet syndrome (ORPHA:33069, frequent)
- SCN3A: Non-specific early-onset epileptic encephalopathy (ORPHA:442835, occasional)
- SCN8A: Non-specific early-onset epileptic encephalopathy (ORPHA:442835, occasional)
- SCN9A: Dravet syndrome (ORPHA:33069, frequent)
- SEMA6B: epilepsy, progressive myoclonic, 11 (OMIM:618876, 2/2)
- SIL1: Marinesco-Sjögren syndrome (ORPHA:559, frequent)
- SLC13A5: Non-specific early-onset epileptic encephalopathy (ORPHA:442835, occasional)
- SLC19A3: biotin-responsive basal ganglia disease (OMIM:607483)
- SLC1A2: Non-specific early-onset epileptic encephalopathy (ORPHA:442835, occasional)
- SLC1A3: Alternating hemiplegia of childhood (ORPHA:2131, occasional)
- SLC20A2: Bilateral striopallidodentate calcinosis (ORPHA:1980, frequent); basal ganglia calcification, idiopathic, 1 (OMIM:213600)
- SLC25A4: Autosomal dominant progressive external ophthalmoplegia (ORPHA:254892, occasional)
- SLC2A1: Alternating hemiplegia of childhood (ORPHA:2131, occasional)
- SLC2A3: Huntington disease (ORPHA:399, occasional)
- SLC30A10 (solute carrier family 30 member 10): Cirrhosis-dystonia-polycythemia-hypermanganesemia syndrome (ORPHA:309854, frequent); cirrhosis - dystonia - polycythemia - hypermanganesemia syndrome (OMIM:613280)
- SLC38A3: Non-specific early-onset epileptic encephalopathy (ORPHA:442835, occasional)
- SLC6A3: classic dopamine transporter deficiency syndrome (OMIM:613135, 10/11)
- SLC6A5: Hereditary hyperekplexia (ORPHA:3197, very frequent)
- SLC9A6: X-linked female-restricted neurodegenerative disorder with Parkinsonism and cognitive impairment (OMIM:301142, 4/4)
- SMPD1: Niemann-Pick disease type A (OMIM:257200)
- SNCA: Hereditary late-onset Parkinson disease (ORPHA:411602, occasional); Young-onset Parkinson disease (ORPHA:2828, very frequent); Parkinsonian-pyramidal syndrome (ORPHA:171695, frequent); 1 more
- SNCAIP: late-onset Parkinson disease (OMIM:168600)
- SPR: Dopa-responsive dystonia due to sepiapterin reductase deficiency (ORPHA:70594, frequent)
- STUB1: Autosomal recessive cerebellar ataxia due to STUB1 deficiency (ORPHA:412057, occasional)
- SYNGAP1: Non-specific early-onset epileptic encephalopathy (ORPHA:442835, occasional)
- SYNJ1: early-onset Parkinson disease 20 (OMIM:615530, 1/2); Young-onset Parkinson disease (ORPHA:2828, very frequent); Non-specific early-onset epileptic encephalopathy (ORPHA:442835, occasional); 1 more
- SZT2: Non-specific early-onset epileptic encephalopathy (ORPHA:442835, occasional)
- TBP: spinocerebellar ataxia type 17 (OMIM:607136); Spinocerebellar ataxia type 17 (ORPHA:98759, frequent); late-onset Parkinson disease (OMIM:168600)
- TH: Autosomal recessive dopa-responsive dystonia (ORPHA:101150, frequent); TH-deficient dopa-responsive dystonia (OMIM:605407)
- TMEM240: Spinocerebellar ataxia type 21 (ORPHA:98773, frequent)
- TRAK1: Non-specific early-onset epileptic encephalopathy (ORPHA:442835, occasional)
- TSPOAP1: Autosomal recessive dopa-responsive dystonia (ORPHA:101150, frequent)
- TUBB4A: leukodystrophy, hypomyelinating, 6 (OMIM:612438, 9/11)
- TWNK: Autosomal dominant progressive external ophthalmoplegia (ORPHA:254892, occasional)
- UBA5: Non-specific early-onset epileptic encephalopathy (ORPHA:442835, occasional)
- UBTF: childhood-onset motor and cognitive regression syndrome with extrapyramidal movement disorder (OMIM:617672, 1/7)
- UCHL1: Parkinson disease 5, autosomal dominant, susceptibility to (OMIM:613643); Young-onset Parkinson disease (ORPHA:2828, very frequent)
- UFSP2: Non-specific early-onset epileptic encephalopathy (ORPHA:442835, occasional)
- UQCRC1: parkinsonism with polyneuropathy (OMIM:619279, 8/8)
- VPS13C: autosomal recessive early-onset Parkinson disease 23 (OMIM:616840, 3/3); Young-onset Parkinson disease (ORPHA:2828, very frequent)
- VPS35: Parkinson disease 17 (OMIM:614203); Hereditary late-onset Parkinson disease (ORPHA:411602, occasional)
- WDR45: Beta-propeller protein-associated neurodegeneration (ORPHA:329284, frequent); neurodegeneration with brain iron accumulation 5 (OMIM:300894, 5/5)
- WWOX: developmental and epileptic encephalopathy, 28 (OMIM:616211, 2/6)
- XPR1: Bilateral striopallidodentate calcinosis (ORPHA:1980, frequent); basal ganglia calcification, idiopathic, 1 (OMIM:213600)
- YWHAG: Non-specific early-onset epileptic encephalopathy (ORPHA:442835, occasional)

Genes in whose patients this phenotype was looked for and not seen (1):
- BAG3 (BAG cochaperone 3): Charcot-Marie-Tooth disease axonal type 2JJ (OMIM:621095, 0/1)

Further genes annotated to more specific terms (25):
- ARSA (arylsulfatase A)
- ASPA (aspartoacylase)
- DAB1 (DAB adaptor protein 1)
- GALC (galactosylceramidase)
- GLB1 (galactosidase beta 1)
- HLA-DQB1 (major histocompatibility complex, class II, DQ beta 1)
- IFIH1 (interferon induced with helicase C domain 1)
- KCNA4 (potassium voltage-gated channel subfamily A member 4)
- KCND3 (potassium voltage-gated channel subfamily D member 3)
- KCNN2 (potassium calcium-activated channel subfamily N member 2)
- LRRC7 (leucine rich repeat containing 7)
- LSM11 (LSM11, U7 small nuclear RNA associated)
- MICU1 (mitochondrial calcium uptake 1)
- OPA3 (outer mitochondrial membrane lipid metabolism regulator OPA3)
- PTRHD1 (peptidyl-tRNA hydrolase domain containing 1)
- RNASEH2A (ribonuclease H2 subunit A)
- RNASEH2B (ribonuclease H2 subunit B)
- RNASEH2C (ribonuclease H2 subunit C)
- RNU7-1 (RNA, U7 small nuclear 1)
- RRM1 (ribonucleotide reductase catalytic subunit M1)
- SAMHD1 (SAM and HD domain containing deoxynucleoside triphosphate triphosphohydrolase 1)
- TAF1 (TATA-box binding protein associated factor 1)
- TK2 (thymidine kinase 2)
- TOP3A (DNA topoisomerase III alpha)
- TREX1 (three prime repair exonuclease 1)
